iModulon: Rv0135+Rv1019 iModulon
Species: Mycobacterium tuberculosis H37Rv
Database: iModulonDB, dataset modulome
Regulator: Rv0135c and Rv1019
Function: iModulon that maps to the intersection of the Rv0135c and Rv1019 regulons
Category: Nucleic Acids
Overlap with the known regulon: precision 100%, recall 100%
Method: independent component analysis of an RNA expression compendium
Expression variance explained: 0.46%

Member genes:
- desA3 (Rv3229c): stearoyl-CoA 9-desaturase [Lipid transport and metabolism]
- Rv3230c: stearoyl-CoA 9-desaturase electron transfer protein [Energy production and conversion]
